# nitric oxide dioxygenase activity, heme protein as donor

Organism: Danio rerio
Source: Gene Ontology annotations
Aspect: molecular function
Evidence codes: ISS sequence or structural similarity

Catalysis of the reaction: Fe(II)-heme b-[protein] + nitric oxide + O2 = Fe(III)-heme b-[protein] + nitrate.

Genes annotated directly (2):
- cygb1 (cytoglobin 1): enables, ISS
- cygb2 (cytoglobin 2): enables, ISS

Identifier: GO:0141118
Parent terms: is a oxidoreductase activity, acting on a heme group of donors
